# ASCL1 (achaete-scute family bHLH transcription factor 1)

Organism: Homo sapiens
Source: ChEA3 tissue library, all tissues
Content: genes co-expressed with the factor in samples of this tissue

Co-expressed genes (300):
HELT, DLL1, DLX2, NKX2-1, RP11-759L5.2, UBBP1, DLX1, TUBB4BP7, JAG1, CKB, ATP5F1BP1, SCDP1, TCF12, SFTA3, GAPDHP65, CRB1, COX5BP1, PAX3, TLE1, DLL3, RCN2, SSXP10, SNCAIP, PFN2, CHD7,
MACROH2A2, CRMP1, GAPDHP63, MAP2, GHRH, RP4-682C21.2, SETBP1, RTN3, YWHAQ, PCDHB2, RPS8P3, USP11, SOX1, HDAC2, FNBP1L, DPYSL5, SOX6, ST8SIA2, TUBB3, ATAT1, MAGED4B, KLHL7, GSX2, MSX1, AASDHPPT,
MAGED1, ARMH4, KRT8P5, DPYSL4, JAM3, PRR36, PIPSL, MLLT11, RP11-56B16.1, POU3F3, DLX5, RP11-109P14.8, UBE2E3, GSTA4, ZFP1, FEZ1, PCBP4, JPT1, FAM110B, ZNF462, FXYD6, SOX4, HES6, ZNF474, SOX11,
PHF6, RP11-57K17.1, IFT81, ZNF260, NREP, CELF3, COLGALT2, NUDT11, TUBB2B, RP5-837J1.1, CNTN6, TAGLN3, BTF3L4, RFX3, KLHDC8A, CTD-2027I19.2, RP11-326C3.16, RP3-406A7.1, EID1, SRGAP3, SMARCE1, SLC32A1, RFX4, DYNC1I2, HNRNPRP1,
RP11-208G20.2, HNRNPDL, DDX5, TMSB15A, GAPDHP51, KCND3, TUBB2BP1, ST8SIA5, ACTL6B, TRIM36, ARL2BP, ZNF625-ZNF20, PTP4A1, BRD3, GSX1, PTBP1P, ZNF461, CBFA2T2, RP11-15K19.2, TUBA1A, RP11-343B5.1, MAST1, MRFAP1L1, CTD-2542C24.3, RPSAP25,
RP11-576C2.1, PROX1, CDH2, KLHL9, PDZRN4, RO60, SPAG9, GDAP1, NOL4, FAUP2, SP9, SCN3A, TMSB10P2, SDHCP4, FZD3, FOXG1, EIF4A1P10, PAIP2, ZNF536, FBXO21, MTRNR2L12, GRIK3, TENM3, NRXN3, MAGED4,
C18orf32, LMO1, CACNA1A, NLGN3, CTC-459F4.6, KCNH8, FTH1P5, RP4-803A2.1, TIA1, DLX6, DBN1, AC090774.2, BBS10, HNRNPK, CTNNA2, CSRNP3, BAZ2B, CTB-50E14.5, KLHDC2, BRD3OS, GAD1, MBIP, C14orf132, CNN3, MAGEH1,
TMSB15B, CCNJ, HDGFP1, TERF2IP, GNG2, SEC11C, CELSR3, HSDL1, ELAVL4, C16orf78, TSG101, MAPK10, PCDHA2, ATXN7L3B, FAM133CP, HNRNPA1, NOL4L, ATCAY, SLC16A9, TSPAN11, MTCL3, CCDC181, CYTH2, NIPSNAP1, GRP,
GPM6B, CBX5, AC009963.3, PNMA1, DNAJA1, POU3F4, DNAJC18, TMEM169, SYBU, MEX3B, STMN1, INA, H3-3A, NOS1AP, SGCB, GADD45G, RND3, CTD-2060C23.1, PPP2R1A, PTPRS, HSF2, ZNF385D, HNRNPDLP2, RP11-17M15.2, BMERB1,
RTL6, RP11-350D17.3, CD200, FBXO16, ANKFN1, ZNF713, SEMA5B, TRO, AP1AR, POU5F1P4, TMEM184C, TLCD3B, OR9N1P, INSM1, EXOC5, CCDC90B, TMEM35A, TCAF1P1, TUBB2A, EIF4G2, CTC-338M12.13, ZSCAN26, ARHGAP33, ZSCAN16, FSD1L,
NCAN, ZNF625, LUC7L, PJA1, PAFAH1B3, GRIK2, SCD5, WSB1, RP11-1070B7.2, MAGI1, ZNF253, MORN4, TOX3, ZNF821, SOX21, KMT2E, MARCKSL1, MACIR, RBFOX2, STK33, RNF180, CACFD1, PSPHP1, STOX2, KIF1B,
ATF7IP, PODXL2, ACTR1A, ZBED8L, BRINP2, HDHD2, TMEM47, KIDINS220, PCDHA11, CADM1, SNRPEP5, RP11-536C10.3, RNFT2, THAP2, JAKMIP2, SRRM4, MATCAP1, STXBP4, ZNF292, ELAVL2, VEZT, RP11-475E11.2, RP11-471G13.2, SALL3, KIF1A
